Phenotype: centrosome biogenesis variant
Species: Caenorhabditis elegans
Database: WormBase phenotype annotations
Description: Animals exhibit variations in the formation, maturation or disassembly of the centrosome (a subcellular body consisting of two centrioles embedded in a protein matrix).  The centrosome serves as a microtubule organizing center as well as a regulator of cell-cycle progression.
Identifier: WBPhenotype:0001903
Parent terms: is a organelle organization biogenesis variant
Child terms with annotated genes: centrosome attachment defective early emb (5); centriole biogenesis variant (11); supernumerary centrosomes (4)

Genes whose perturbation gives this phenotype (18):
- air-1 (Aurora kinase): (RNAi) WBPaper00005041; (RNAi) WBPaper00003325
- cul-1 (Cullin-1): (RNAi) WBPaper00041144
- cyk-3 (Ubiquitin carboxyl-terminal hydrolase cyk-3): (RNAi) WBPaper00004933
- gsp-1 (Serine/threonine-protein phosphatase PP1-alpha): (RNAi) WBPaper00050670
- K07C11.11 (ncRNA): (RNAi) WBPaper00005041
- let-92 (Serine/threonine-protein phosphatase 2A catalytic subunit): (RNAi) WBPaper00038325
- lin-23 (F-box domain-containing protein;F-box/WD repeat-containing protein lin-23): (RNAi) WBPaper00041144
- paa-1 (putative serine/threonine-protein phosphatase PP2A regulatory subunit): (RNAi) WBPaper00038325
- plk-1 (Serine/threonine-protein kinase plk-1): (allele) WBPaper00048697
- rpt-4 (putative 26S proteasome regulatory subunit 10B): (RNAi) WBPaper00038325
- sas-4 (Spindle assembly abnormal protein 4): (RNAi) WBPaper00005739
- sds-22 (Protein phosphatase 1 regulatory subunit SDS22 homolog): (allele) WBPaper00050670
- sel-10 (F-box/WD repeat-containing protein sel-10): (RNAi) WBPaper00041144
- skr-1 (Skp1-related protein): (RNAi) WBPaper00041144
- spd-2 (Spindle-defective protein 2): (allele) WBPaper00004200
- sur-6 (Serine/threonine-protein phosphatase 2A regulatory subunit sur-6): (allele) WBPaper00065185; (RNAi) WBPaper00038325
- szy-2 (Protein phosphatase inhibitor 2): (allele) WBPaper00050670
- zyg-1 (putative serine/threonine-protein kinase zyg-1): (allele) WBPaper00003120

Further genes annotated to more specific terms (12):
- zyg-12 (Zygote defective protein 12)
- sas-5 (Spindle assembly abnormal protein 5)
- dli-1 (Dynein light intermediate chain)
- lis-1 (Lissencephaly-1 homolog)
- sas-7 (Spindle assembly abnormal protein 7)
- tba-2 (Tubulin alpha-2 chain)
- nex-2 (Annexin)
- cki-2 (Cyclin-dependent kinase inhibitor domain-containing protein)
- cye-1 (G1/S-specific cyclin-E)
- sun-1 (Sun domain-containing protein 1)
- cdk-2 (Cyclin-dependent kinase 2;cyclin-dependent kinase)
- lem-2 (LEM protein 2)
